GO term: white fat cell differentiation
Species: Homo sapiens
Database: Gene Ontology annotations
Description: The process in which a relatively unspecialized cell acquires specialized features of a white adipocyte, an animal connective tissue cell involved in energy storage. White adipocytes have cytoplasmic lipids arranged in a unique vacuole.
Identifier: GO:0050872
Synonyms: white adipocyte cell differentiation; white adipocyte differentiation
Parent terms: is a fat cell differentiation
Aspect: biological process
Evidence codes: IBA biological aspect of ancestor; IDA direct assay; IEA electronic annotation; ISS sequence or structural similarity; TAS traceable author statement

Genes annotated directly (12):
- ADIG (adipogenin): involved in, ISS; IBA
- ATF2 (activating transcription factor 2): involved in, IEA
- CTBP1 (C-terminal binding protein 1): involved in, ISS; IEA
- CTBP2 (C-terminal binding protein 2): involved in, ISS
- FFAR4 (free fatty acid receptor 4): involved in, IDA PMID:31761534; IEA
- NPR2 (natriuretic peptide receptor 2): involved in, IEA
- PER2 (period circadian regulator 2): involved in, ISS
- PNPLA3 (patatin like domain 3, 1-acylglycerol-3-phosphate O-acyltransferase): involved in, IEA
- PPARG (peroxisome proliferator activated receptor gamma): involved in, TAS PMID:12588810
- SACK1A (scaffolding CK1 anchoring protein A): involved in, ISS; IEA
- SIRT1 (sirtuin 1): involved in, ISS; IEA
- TLE3 (TLE family member 3, transcriptional corepressor): involved in, IDA PMID:23473036; ISS
